Organism: Homo sapiens
Source: DisGeNET, all sources
Class: Finding

Score 0.3 or more (3):
PMS2, SPRED1, GNAS

Score 0.1 to 0.3 (71):
- MSH2 (mutS homolog 2)
- NF1 (neurofibromin 1)
- PTPN11 (protein tyrosine phosphatase non-receptor type 11)
- APC (APC regulator of Wnt signaling pathway)
- ATM (ATM serine/threonine kinase)
- ATP1A3 (ATPase Na+/K+ transporting subunit alpha 3)
- ATP5F1D (ATP synthase F1 subunit delta)
- BLM (BLM RecQ like helicase)
- BRAF (B-Raf proto-oncogene, serine/threonine kinase)
- BRCA2 (BRCA2 DNA repair associated)
- CBL (Cbl proto-oncogene)
- COL6A1 (collagen type VI alpha 1 chain)
- CREBBP (CREB binding lysine acetyltransferase)
- DYRK1A (dual specificity tyrosine phosphorylation regulated kinase 1A)
- EP300 (EP300 lysine acetyltransferase)
- FANCA (FA complementation group A)
- FANCC (FA complementation group C)
- FANCD2 (FA complementation group D2)
- FANCE (FA complementation group E)
- BPTF (bromodomain PHD finger transcription factor)
- MTOR (mechanistic target of rapamycin kinase)
- GDNF (glial cell derived neurotrophic factor)
- MSH6 (mutS homolog 6)
- IFNG (interferon gamma)
- IGF1 (insulin like growth factor 1)
- IGF2 (insulin like growth factor 2)
- KIT (KIT proto-oncogene, receptor tyrosine kinase)
- KRAS (KRas proto-oncogene, GTPase)
- MAX (MYC associated transcriptional regulator X)
- MEN1 (menin 1)
- KITLG (KIT ligand)
- MLH1 (mutL homolog 1)
- NBN (nibrin)
- NRAS (NRAS proto-oncogene, GTPase)
- PCNT (pericentrin)
- PPP1CB (protein phosphatase 1 catalytic subunit beta)
- PRKAR1A (protein kinase cAMP-dependent type I regulatory subunit alpha)
- PURA (purine rich element binding protein A)
- RAD51 (RAD51 recombinase)
- RAF1 (Raf-1 proto-oncogene, serine/threonine kinase)
- RET (ret proto-oncogene)
- SDHB (succinate dehydrogenase complex iron sulfur subunit B)
- SDHD (succinate dehydrogenase complex subunit D)
- SKIC2 (SKI2 subunit of superkiller complex)
- SOS1 (SOS Ras/Rac guanine nucleotide exchange factor 1)
- SOX10 (SRY-box transcription factor 10)
- TOP3A (DNA topoisomerase III alpha)
- TSC1 (TSC complex subunit 1)
- TSC2 (TSC complex subunit 2)
- KDM6A (lysine demethylase 6A)
- VHL (von Hippel-Lindau tumor suppressor)
- KMT2D (lysine methyltransferase 2D)
- SKIC3 (SKI3 subunit of superkiller complex)
- MED12 (mediator complex subunit 12)
- KIF1B (kinesin family member 1B)
- KDM6B (lysine demethylase 6B)
- RHOBTB2 (Rho related BTB domain containing 2)
- SIN3A (SIN3 transcription regulator family member A)
- PHIP (PHIP subunit of CUL4-Ring ligase complex)
- FANCL (FA complementation group L)
- FANCI (FA complementation group I)
- STEAP3 (STEAP3 metalloreductase)
- TMEM127 (transmembrane protein 127)
- PALB2 (partner and localizer of BRCA2)
- EHMT1 (euchromatic histone lysine methyltransferase 1)
- ASXL3 (ASXL transcriptional regulator 3)
- SLX4 (SLX4 structure-specific endonuclease subunit)
- IRAK1BP1 (interleukin 1 receptor associated kinase 1 binding protein 1)
- ESCO2 (establishment of sister chromatid cohesion N-acetyltransferase 2)
- UBR1 (ubiquitin protein ligase E3 component n-recognin 1)
- H19 (H19 imprinted maternally expressed transcript)

Disease: Cafe-au-Lait Spots
UMLS: C0221263
